mucus secretion
Xenopus tropicalis, Gene Ontology annotations

The regulated release of mucus by the mucosa. Mucus is a viscous slimy secretion consisting of mucins and various inorganic salts dissolved in water, with suspended epithelial cells and leukocytes. The mucosa, or mucous membrane, is the membrane covered with epithelium that lines the tubular organs of the body. Mucins are carbohydrate-rich glycoproteins that have a lubricating and protective function.

Identifier: GO:0070254
Synonyms: mucus production
Parent terms: is a body fluid secretion; is a secretion by tissue
Aspect: biological process
Evidence codes: IBA biological aspect of ancestor

Genes annotated directly (1):
- vamp8 (vesicle associated membrane protein 8): involved in, IBA
